cellular response to reactive nitrogen species
Homo sapiens, miEAA, miRPathDB GO Biological process mature

microRNAs (8):
- hsa-miR-106b-3p
- hsa-miR-130a-3p
- hsa-miR-132-3p
- hsa-miR-135a-5p
- hsa-miR-135b-5p
- hsa-miR-200c-3p
- hsa-miR-223-3p
- hsa-miR-9-3p
